Organism: Homo sapiens
Source: Enrichr library TargetScan microRNA 2017
Set type: predicted targets of a microRNA
Resource: http://www.targetscan.org/

Genes (1851):
RNF113B, LRCH1, COBLL1, RBM4, THBS2, ANO5, MTMR6, PRKAB2, ABCD2, DDHD1, PCDHAC2, CCN2, CXCL3, PDS5A, FAM9B, USP24, GRAP2, FNIP1, TEX2, TESPA1, LRRC40, LDLR, ASXL3, FAM169A, C6orf132,
CXADR, SORT1, GIPC2, AIDA, ACYP1, SLC7A11, PDPN, ZBTB44, DYNLT3, EIF2B3, RCAN1, VEPH1, NFYA, SLC5A12, NEDD4L, SERBP1, MAOB, RALBP1, FHOD3, PRPF40A, LMBR1, RTP1, ELK4, DCX, ADGRD1,
MED9, MSL2, BAMBI, DOK6, MAMDC2, C6orf118, IGFL2, SMYD1, NR2C2, SLC6A19, PMP2, ZNF652, EPHA7, TMEM230, PHF2, STX17, DNAJC18, GJA5, TNRC6C, KY, INSIG2, NLGN4X, SGMS1, ZNF208, FAM20C,
PTPN18, C3AR1, SLC27A1, CEP41, FAT2, GRIK3, IL6R, SEMA5A, ST14, CTPS2, MOAP1, SEPTIN3, PSD3, SDC3, MIB1, SEC23IP, ACSS1, XKR6, ASIC1, MAPKBP1, P2RY6, MANBA, SVEP1, PDCD2, NECAP1,
CHIT1, NAA40, RBFOX2, CEBPB, ZNF48, ENTPD1, SNPH, CERK, MTUS1, EDEM3, KIF13B, KRT6A, TET3, CERS6, PAICS, YWHAZ, TMEM181, SCAMP1, ZNF737, SPAM1, BRWD1, FOXJ1, ENOPH1, LAMP1, NLN,
PDE7B, RPH3A, MYBL1, FRAT2, DOCK8, POMP, PPCDC, ING3, CFAP73, ERI3, DIP2C, KRTAP4-8, RERE, PAQR5, RAB43, SLC2A3, TMPRSS13, PM20D2, SOX6, DSC1, POU3F1, VWC2, NUS1, PEBP1, C6orf89,
DLG2, WNT5A, JRKL, SHMT1, TNNI1, FMO2, TAF6, CHST11, RHOQ, BMF, C17orf75, TMEM263, NQO1, ESRRG, ANP32A, GJA1, EREG, KCNJ2, SLC7A8, HDAC2, FBXL7, KITLG, GABRB3, CEP126, CLSTN2,
PHYHIPL, UBE2V2, ZNF33A, MRPS23, EGR2, ZNF154, FUT4, CREBZF, CLCN3, GOSR2, STXBP5L, DTNA, DENND11, NETO1, SIM1, FPGT, WDR33, ZNF587, ACSL3, TJP1, RNF144B, LYRM4, TMIE, ZNF33B, RGR,
RAPGEF3, NRG4, PAX7, STRN, CEP57, GREM1, ELOVL7, SCNN1G, AQP7, DNAJC9, AGMAT, SLC24A4, SIN3B, ARHGAP29, SUMO4, ZNF678, CHD1, TP53I11, FETUB, SCUBE3, SLC15A1, CLEC16A, GAS7, RAB27B, ZBTB18,
MMRN1, CST1, ZNF793, MAP3K4, NYAP1, NEK2, SLC35D4, FRMD8, ZDHHC15, PNMA5, BPTF, DCAF8, MIA3, DPY19L3, PCSK9, UBFD1, ELL, ZMIZ1, CACNA1C, GATAD2B, MBOAT1, MAP7, ZKSCAN5, FAM91A1, SLC47A1,
MAX, CCBE1, C5orf63, USP13, DPYSL3, PALS1, STAU1, PDLIM5, SAA1, SPNS2, MSR1, NDUFA9, PLEKHG7, RELN, WDR72, SLC30A7, FAM117B, EGFLAM, ZNF43, PLEKHG3, AAK1, AHCTF1, BTG2, AGPAT3, RBBP4,
MYCBP2, FAM199X, ATP9A, POM121C, ZBTB47, MBOAT2, UBE3B, FKBP1B, MGLL, PDE11A, SNX13, GIMAP8, SRGAP1, POLR2M, TGOLN2, ADAMTS6, SIK2, PTN, RAP1GAP2, GAPVD1, DCAF4, PIK3R6, ZFX, GPR137C, C1orf216,
RBFA, KICS2, REPS2, RPA1, CYP2S1, BMPR2, STXBP5, CLIC6, ADD3, NEK6, UXS1, BNC2, PDIK1L, DDX51, DHFR, RPL13A, CSRNP2, PAGR1, PARP11, PHF12, CD40, PRKCA, HNRNPH2, ITGA4, MRPS25,
NSL1, ADGRE5, ENOSF1, MSRB3, CDK6, UBP1, OR51E2, CPNE5, SOAT1, TPD52L2, DRC11, TNPO3, TCFL5, PCDHA5, SLC23A1, BMP3, ERICH3, DYNLT5, ZNF264, FOXD4L5, BEND3, SRI, NINL, ICAM1, NPVF,
NAA25, STAM2, HMGA2, BEND4, GPR6, GAPT, MCOLN2, GRM1, UBASH3A, MAPK4, DLGAP3, MCTP2, IKZF1, SNAPC2, CTLA4, EXOC4, ABI1, ZBTB11, PTPRK, SREBF1, SPART, TIAL1, PCGF5, NUDT11, DSCC1,
CNKSR3, BDH1, HPCAL4, ASXL1, SPTLC1, WBP1L, ZNRF3, PDE7A, PCDHA4, BID, COX18, GK5, BRD9, ASAP1, SP100, DFFB, SLC25A44, TRPC6, VPS13C, ZMYND11, DIS3, ENO4, OSMR, TNRC6B, KIAA0232,
PECAM1, DOLPP1, SAMD12, ITPRIPL2, FBLN5, CANX, DNAJB7, TCL1B, FLNA, VGLL3, F7, CST4, PTCHD4, INKA2, CEP350, FUT8, SIRT5, DHDDS, RIBC1, CCNK, ARAP2, POGK, NCAPH2, NEK7, ARL15,
RUNX2, TOR3A, GABBR1, UBE2J1, SPATA2, OSM, FOXN2, ZNF704, TRDMT1, TLK2, TRIOBP, KLHL31, ZNF273, NXPH2, DCUN1D5, TAF5L, SCAI, EYA4, RELL1, PLPP6, CCNY, DGAT1, XYLT1, XIRP1, FAM13C,
CFL2, RASD2, GOLPH3, ZNF585A, SEPTIN2, ANKRD1, TCEAL6, ADAM22, FYCO1, SPAG9, RIOK1, CBL, FAM131B, BAG4, EFHC1, YTHDC1, COL15A1, WIPI2, DEDD, BACH2, XRRA1, CD4, SUMO3, LYPLA1, TAB3,
GRIN3B, ZNF217, FNBP1, RGS3, PAPPA, GRB2, MID1, NPC1, ARSK, PDLIM3, POU2F1, ENPP1, CCL16, XKR4, UBE2K, CASD1, LMX1B, KLK15, CXCL13, KLHDC7A, SOCS4, PARVA, TMEM268, SHC3, MED26,
TFDP2, SUOX, CLXN, G2E3, GJD3, NAA16, CBLN3, STAT6, MMP16, RCOR1, ADH7, EHF, MTCL3, FZD1, NUAK2, GALNT3, TMEM141, VSTM4, FBN1, MEF2A, ST7L, STK33, HLF, STX1B, SAR1B,
TRAPPC13, RTL4, ASXL2, SHC4, CAPRIN1, CDC42EP3, UNC5A, TXNRD3, PPP1R3B, SNTA1, MRPS27, B4GALT6, MCEMP1, BCAP29, C2orf69, FASN, ST18, NUBP1, GOLGA6L10, ZNF480, TSC22D2, CAVIN4, SPN, ZBTB21, ARHGEF26,
GTF3C4, PAPOLA, BEST1, PPP1CC, PKP1, MYO5B, BCHE, KCNIP3, INTS6, LCK, PGRMC2, ATXN7, YY1, CDADC1, TATDN2, BCL2L13, SLC26A6, MSANTD3-TMEFF1, GFPT1, OPN3, RBBP5, TAOK1, NANP, APPBP2, SLC34A1,
AAR2, IL6ST, MAP4K4, PDK2, STK40, MPV17, PCDHA9, CP, ZNF143, PPARD, KANSL1, NTRK2, TUBE1, HORMAD1, TRIB3, MTHFS, MAPK6, RNF138, KCNS2, CFAP57, ST8SIA2, SNX1, SNRK, WNK3, CTSK,
LCOR, GBP6, DEPDC1, RRP15, DNAJC24, SLC12A6, ALG10B, ZNF548, DCAF11, UBXN7, NR1I2, CNTN3, SATB2, PPP4R4, FBLN7, GPR55, TBC1D23, LIN9, IL20RB, SH3TC2, TNFSF15, HLA-DPB1, CD84, C22orf23, CAMTA1,
C10orf88, ZXDC, RBM25, GRIA3, ABCB11, PCDHA11, GOLGA6L9, PRR5L, CELF1, LDB3, SLC22A2, NFX1, THBS1, DLAT, FBXO21, NECTIN4, ACTB, AKAP5, WDR1, GRIA4, SLC6A1, KCNMA1, HECTD2, PHIP, TEK,
GPANK1, IL17REL, SLC17A4, TNIP3, DNAJC13, MGAT2, TCHHL1, FAM24B, HTR4, TBC1D9B, GAB1, PLD5, SRL, NAIP, SEMA3C, ATP5MC3, NKRF, KPNA1, ST20-MTHFS, ATAD1, PTGER3, PCDH7, NADK, ZNF10, PHACTR2,
TEX30, ENY2, DPP8, HYCC2, NCAPH, LINC00598, B4GALT1, ARHGEF9, NFE2L1, VPS36, CCDC93, CYB5D1, RHOBTB2, ZFR, ZNF716, FUBP1, WDFY1, MTDH, ACAP2, TBC1D1, GBE1, SETD7, IFT70B, PRKAA1, SIX4,
IFI44L, CREG2, ZIC1, CTNNA3, KLF7, ARF5, CD27, GPD1L, ATXN1, CLOCK, PPP2R5D, KLRC1, PLG, NSD1, CAPNS2, ADAMTS5, CYP20A1, TRIO, SLITRK3, ENC1, BLOC1S6, MEF2D, TRAT1, KRTAP12-3, NSD2,
NOS1AP, HDX, PCDHA10, ZBTB41, TPCN1, SPOCK1, ANKMY2, TERT, POTEM, MARCHF7, ANKFY1, AKIRIN1, ENTPD5, DCBLD2, MED12L, DCLRE1C, ZNF418, SLAIN1, SEC63, OPRK1, TRIM13, YPEL1, SOX5, CCDC28A, DCAF7,
KBTBD3, TRRAP, CHSY1, IBA57, ROPN1, EPHA4, MPZL1, TEAD1, SH3RF3, DNAJB1, MYOZ3, STAT5A, LUC7L3, SEMA3D, NIPBL, SAP30BP, SET, HFE, THSD4, TMEM132E-DT, MED23, INSR, GLCE, ZNF850, ARPC2,
RMND5A, MMAB, FGF5, BRF2, CHST3, MAP7D3, DOCK10, WEE2, KMT2A, WNK1, MAK16, OSBPL10, ACOX1, SLC25A24, SUV39H1, GABPAP1, ZNF566, TACC2, KRTAP12-1, PTBP2, CUBN, RPS24, SF3A1, MCMDC2, USP31,
GABRR1, HPSE2, SPMIP4, WHRN, MBL2, PTPRF, MAP3K2, LPAR5, MIMS2, ZNF585B, APLF, KCNJ11, APOL6, RBM15B, PPL, CST2, NEO1, OTUD3, C11orf87, ERAP2, CRELD1, CRTC3, SUSD1, LSM12, PLEKHA8,
IRS2, F11R, B3GALT2, ABLIM1, AGPAT4, EFNB2, INTS8, DDHD2, DCAKD, MOB3C, GSK3B, OXTR, GAGE1, TLR7, SETD5, SLC35E2A, EIF3B, BMPR1B, ADH6, SLC1A4, CCDC88C, LAMA4, TATDN3, BLTP3A, RFC1,
EBF1, ARPC3, ZNF92, MEGF11, EFEMP1, FEZ2, RNF14, RGS5, SIRT1, ANKS1A, FAM180A, SSR1, PLAU, FDX1, PDK3, CLIP2, RPS6KL1, SALL1, RAPH1, QKI, CLEC2D, AREL1, EGLN1, C12orf60, HMGB1,
CCDC186, CYLD, PEX12, TMEM125, IRGQ, TMEM8B, MDGA2, LMNTD2, SH3RF2, MTREX, APAF1, UMODL1, CAVIN2, NTN1, DNAJC10, ZNF708, CD33, HEMK1, BTF3, USP33, ALX4, TEF, SENP8, SLAIN2, PREX2,
SLC35F4, CORO2A, FXR1, HECW2, TMEM130, PRRC1, MAPDA, NOL10, PGR, INSL3, FZD3, PMEPA1, FAM76B, CCDC50, METTL8, ICMT, USP35, UBN1, ETV6, FHAD1, POLI, CCDC68, PABPC5, GPLD1, AKAIN1,
PCDHA13, ATP2B2, C6orf62, ZDHHC17, RASSF4, MLLT10, NFIB, MAFG, TSPAN17, CYB5B, SYT15, PDCD4, SETBP1, ATPSCKMT, GTF3C3, RARB, ARMC3, ASTN1, TCF4, CUL3, FZD8, CNTNAP1, SNAI3, ARHGEF18, STX7,
PPM1E, PPARA, COQ10B, MITF, CA8, BAG2, PLEKHA1, PPM1H, FREM2, H2AJ, AUTS2, ZNF569, CNTN2, PCDH18, TNS1, CNOT6L, POC1B, ZNF670, FARP1, RPL27A, RIT1, KIAA0753, TNIP1, TRIM35, LUZP1,
IGF1R, DNAJC30, GABRA2, CCNG1, CNGB1, ACADM, PCDHA7, DGKB, PURA, RCC2, BSN, ASCC3, NOTCH2NLA, FBXO33, CXCR2, PXMP4, KRAS, SERPINB13, ZNF100, EAF1, GLYCTK, XAF1, ST8SIA1, FAM111B, CREBBP,
SPIN1, ADGRF2P, RAB23, FBXW5, STAG2, CAP2, ZNF441, PPARGC1A, GCOM1, ILF3, RBM41, SLC9A6, MAPK9, MEMO1, ZNF304, NPTX1, CFAP44, AFF1, PIP4K2A, SYNJ1, GRIP2, TAPBP, ERO1A, NUP160, SYNPO,
CTSV, NMNAT1, RIMS1, LMNB2, TTC23, STK10, SERTAD2, SDCBP, RAB3IP, FNDC3A, IL18RAP, FEM1C, SLITRK4, GNG4, CSNK1A1, GRN, RASSF7, C1D, E2F6, PRR23B, USP36, ARHGAP27, PTBP3, FBXO9, WDR35,
TMEM50B, ZNF331, COX10, SLC26A2, PAPOLG, TMPO, GPRASP3, HSPA12A, KAT7, YWHAQ, METTL1, TPK1, MGAT3, ZNF518B, AKAP6, NEBL, PHLDA1, SCD5, PPP1R26, ARMC10, SCNM1, HTR1F, B3GNT9, FGF7, ZNF324,
ATOH7, STAG3L4, RBM3, WWC3, BCAS4, MASP1, ZNF215, FRMD4A, PEDS1, TMEM164, OCIAD2, UTP25, APCDD1L, AP3M2, NSUN5, GK, AKT3, FOXN1, RBFOX3, ZDHHC3, PEAK1, JMY, STYK1, TBC1D30, DIPK2A,
FBXO40, SSH2, CHST6, CMTM4, NFATC2IP, EFR3A, CIMAP3, FKBP5, ARHGDIB, STPG1, AP1G1, TFCP2, NAPEPLD, RDH16, DOCK8-AS1, ZKSCAN2, FLG2, ATRNL1, SVIL, ADAMTSL3, ZNF254, RBAK, P2RX5, NUP62CL, DENND5A,
GSTM3, UBE2QL1, VCPIP1, MACC1, SORCS3, UBE2Q1, PI15, WDR3, ARHGAP45, NLGN1, RABGEF1, NTF3, KTN1, LAMP5, RIMS4, PPP1R9A, ZNF559, FAM53B, TRIL, FBXO36, EIF5, PLAA, NSFL1C, CRTAP, COL19A1,
ZNF599, SMIM3, FOXD4L4, ASAP2, PLSCR3, E2F8, RASGEF1C, GNA12, COG3, CLCN7, CRB3, MS4A14, ZFAND2B, PPP1CB, PLCXD1, FANCC, HOOK3, U2SURP, AFF3, EIF4E, SCRN2, TCF20, CBFA2T2, MBP, ICA1L,
DLK2, USF3, PUS7, KIAA0040, AK4, FRY, LIPG, SEMA6A, GTF2E1, ZCCHC14, G3BP2, LNPEP, DIXDC1, LIMA1, RALGDS, ZNF275, CLIC4, ASCL4, ZFAND5, CRY2, EPM2AIP1, RNF114, ELFN1, ITIH4, GPRIN3,
TMIGD2, NABP1, SGO1, PTGER4, SPATA6, UNC5C, POLH, SRSF10, TOMM20, ATXN1L, NUP54, SLC17A9, PIP4P2, SPIRE1, SNIP1, MLX, UCK2, ZNF682, SHISA5, CCDC107, RASSF8, FHIP1A, GOLGA6B, SRGAP3, PACC1,
UBE2D3, FOXK1, PUSL1, GRINA, COCH, AJUBA, KRT71, SMURF1, ATP11A, C7, PEX11B, GCLM, CREB1, ST13, ZNF257, SLC16A7, RTL10, STX3, CSNK1A1L, UBN2, SLC16A6, ATF7, MEST, APOOL, RLIM,
SS18, LIN28A, SAP30L, AGPAT5, PPM1G, CD48, ANKRD33B, TTC9, SELENOI, SLC7A6, ISY1-RAB43, CDC50A, RBM27, PRLR, UTY, FXN, CDH2, TKFC, CD109, INSC, TFCP2L1, SLCO3A1, GSPT1, NIPA1, DNALI1,
KIF5B, LRRC8B, DCLK3, ZNF792, TBC1D8B, NUBPL, KCNIP4, ATP6V1C1, FLRT2, VWA1, SMG7, ZNF117, MRO, MMAA, ITGB8, TMEM47, IL17RA, NSUN4, ZKSCAN8, NXPH1, BRINP1, FRAS1, KLK4, VAPA, XIAP,
RHOU, UHMK1, RNF128, CACNG8, RC3H1, SLC5A3, GCFC2, APOBEC3A, HBP1, RNF141, CHI3L1, RBMS3, PCDHA3, RAB3B, LEPROTL1, ELAPOR2, KIAA0408, PFKFB4, UBASH3B, PSIP1, CEND1, DLG3, SERPIND1, ABCG4, SYT10,
PCDHA8, ZNF695, PHETA2, SLC7A14, XPO4, RBM47, AK7, BTBD3, MUC21, ETNK1, ABCE1, SLC6A12, CEP85L, TRHDE, CLIP3, CBX4, PEX26, FOXD3, RPL28, LARP1, NR5A2, ARFGEF2, DUSP16, GATM, TNPO2,
DDX46, ZNF605, NPAP1, CD58, IL12RB2, CRX, FAM193A, GEN1, ZNF461, MAP2K3, ITIH5, STIMATE, GRIN2A, BRWD3, FGF14, ANAPC13, ADNP2, DLGAP2, PKD2L2, TMEM185B, KLHL32, BCL2L14, LMTK1, LGSN, MED13,
MID2, TPGS2, FOXO1, PPP1R15B, ZNF71, CPSF2, PTCD3, ZNF681, ZNF547, DSC2, ERLEC1, INSYN2A, JUND, ZNF782, CLDN19, BEAN1, GINS1, ROPN1B, MGRN1, IL19, ZNF709, FUS, GOLGA6A, TENM1, ARHGAP42,
CAVIN1, PLEKHB2, GREB1, TCF7L2, ASPNAT, SORBS2, DIDO1, PCDHA2, ZNF589, RADX, NKX3-1, NUDT19, KLF12, ASB7, NDST1, SEMA4F, LPGAT1, RUBCNL, LPIN2, TNFSF4, CDS2, SEC14L3, WDR20, ATP10B, EHHADH,
RALGPS1, GNAI1, HSPA4L, FBXO27, PLRG1, SEPTIN14, SYT16, EPAS1, CARD16, LDAH, APBB2, UNC13B, PTTG1IP, ZNF618, PDE6B, PTCH1, RAB6B, GALNT1, ATF7IP2, UBE2E2, FAM3C, MTUS2, CCND2, POLR3GL, PHF19,
ADAMTS3, PRRG1, LRRC46, OTULINL, USP2, NAP1L2, DPP9, SKA2, TRAK1, MCM3, RNF220, XPR1, STPG4, PLXNC1, IRAG1, ARPP21, DTWD2, KRTAP4-11, PLSCR4, FOXL2NB, SPARC, HELZ, ZNF711, UBE2L3, TXLNGY,
MAGI3, ARHGEF11, P2RX1, ENKD1, SGMS2, EML1, CCDC85C, CHFR, KPNA4, MAST1, STRAP, PPAT, ABHD12, ST6GALNAC3, SLC35C1, H3-3B, SPTLC2, THBD, BPIFC, SLC31A1, GCA, WDR7, NWD2, DKK2, DNAI4,
RNLS, ZNF185, JRK, TTC39A, GOLGA6D, RPL7A, ANKIB1, ATP5MJ, FMNL3, PAQR9, JAM3, PRR12, L3MBTL3, PNMA8A, GUCY2C, LY9, SLC22A23, TRAPPC10, CGREF1, C19orf12, CISD2, THUMPD2, DENR, KLRF1, RNASEH2C,
MYO10, SRP68, SMG1, ABHD2, DPYSL4, SLC2A2, F2R, BCL2, SP4, FAM120A, LAMP2, LINC01588, C10orf67, CD300LD-AS1, TSR1, PAPOLB, SACK1C, CHDH, RUNX1, FAXC, TWF1, SWI5, KSR2, NHS, CA5B,
SLC49A4, KCTD7, GABRG3, UCHL5, MAP4, TRPM3, HPSE, NDUFS2, HERC3, COG6, ACBD7, EPOR, RBM33, TMEFF1, ANKRD39, CTNND2, COPRS, PLEKHM3, COL10A1, F9, PRR9, TSPYL6, TTC19, ZBED10P, TEX261,
DAG1, DCAF12L2, FBXO28, LPP, COIL, CMPK1, TXNDC5, ST6GAL2, ZNF22-AS1, STEAP4, KLRD1, KLF11, HMGN2, HMGXB4, P3H2, DENND5B, ABR, NLRP1, PPP4R1, NIPAL2, WWC2, GOLM1, PCDHA6, KDM5A, SLC25A26,
SKA1, P2RY11, RB1, RASSF2, MAVS, SYNPO2, IRS1, C10orf90, PYGB, AP2M1, LRP3, USP10, KRT80, PALM2AKAP2, KCNG3, GPR156, CHCHD7, EIF5A2, GOLGA6C, ACVR2B, CSMD1, PLEKHA5, PTS, PKIA, SAT1,
GNB4, ANTXR2, PCDH20, PDE4D, DIPK2B, USP7, CACNG7, ADCY5, ONECUT2, CDC73, JADE1, ZNF805, KRT73, ZNF449, AHNAK2, NRK, CASTOR1, TPM3, SLC24A3, SMAD4, SYNCRIP, GATA6, ZNF470, ATP2B3, TPD52L1,
SC5D, C1QTNF9, MIPOL1, ERMP1, ATL1, ZDHHC20, ZNF181, PPP1R3C, BACH1, PPAN-P2RY11, CRACD, IRF1, TRIM45, HS1BP3, GRHL1, SELENOT, KLF17, CTAGE1, PCDHAC1, MRPL19, TNKS, CD70, FAM229B, FCF1, CADM2,
LIN28B, TMEM154, MEA1, BET1L, EIF1AX, HIC1, ARID5A, ZDHHC22, PTPN14, LRRC8C, NOM1, TRDN, NCKIPSD, PDGFRL, SEPTIN6, RIGI, TYW3, AFF4, GRM6, EYS, CERS3, CORO2B, BRIP1, PSMC2, SAMHD1,
XPO7, ZNF138, ZNF502, IP6K1, SMAD7, ANKH, IRX2, ISY1, ZNF786, ANKRD13C, ZBTB38, ANO1, PLCXD3, TCEAL7, PLAG1, TP53INP1, ADAM19, SLC30A2, RNF38, OTUD1, ZBTB46, PCBD2, REEP1, RANBP9, PCDHA1,
GPC6, DKK1, MIGA1, PTDSS2, HYAL4, DAP3, CCDC117, RCOR3, STARD4, NUDCD3, NOTCH3, ZNF343, ARID1A, ZNF615, DBNDD2, PRUNE2, SCD, PAMR1, ZNF347, TSPAN3, CPED1, RIC3, ARID5B, RPL36A-HNRNPH2, CARINH,
RPS6KA5, DPH5, IGFBP1, FBXO41, C22orf39, ATP6V0D2, RPRD1B, ALDH1A3, PTPRQ, SESTD1, DNAJB6, LTBP2, GUF1, SCYL2, PFKFB2, SMCHD1, CNTLN, KCNN3, ZNF367, SLC66A2, TMED7, RSPO1, LRATD1, CACNB2, NCAM2,
KCNC1, PLA2G12A, TFPI, IVNS1ABP, HTR7, CALU, ASPH, EN1, B4GALT5, VAX1, TANGO2, PIEZO2, CYP1A1, APLP2, CDKN2AIP, PPM1A, ZNF280D, PPP1R1C, CPPED1, LSM14A, PCDHA12, VANGL1, AFF2, SLC2A12, WSCD1,
MAML1, GRAMD2A, SHMT2, ZC3HAV1, FKBP9, TBC1D2B, OC90, RICTOR, DCAF1, ADGRL4, METTL15, MLANA, ZNF430, KCTD21, NEGR1, COMMD8, SLC10A7, LRRC14, MEX3C, SLC24A2, MYH11, TFDP1, EPB41L5, ACTR3, ZXDA,
OAS2, EFNA5, NLGN2, PRRG4, TMLHE, PAFAH2, RBM15, WDR5B, KRTAP12-2, NOD2, ARMCX1, CYB561, ASB4, MOB1B, NRIP1, ATP5F1B, C10orf53, KCNQ3, FABP2, BAALC, THSD7A, EEF1A1, PAG1, CYP4X1, VSIR,
RASGEF1A

Gene set: hsa-miR-3177-5p
